Organism: Saccharomyces cerevisiae S288C
Source: Saccharomyces Genome Database phenotype annotations

Genes whose perturbation gives this phenotype (6):
- VPS51 (Vps51p): null, systematic mutation set, inviable after 3 day exposure PMID:17644632
- DRS2 (aminophospholipid-translocating P4-type ATPase DRS2): null, systematic mutation set, inviable after 3 day exposure PMID:17644632
- RIB4 (lumazine synthase RIB4): null, systematic mutation set, inviable after 3 day exposure PMID:17644632
- HAA1 (Haa1p): null, classical genetics PMID:16176797
- AQR1 (Aqr1p): null, classical genetics PMID:11922628
- VPS16 (tethering complex subunit VPS16): null, systematic mutation set, inviable after 3 day exposure PMID:17644632

Phenotype: resistance to chemicals: decreased (propionic acid)
Parent terms: is a resistance to chemicals: decreased
